# abnormal peripheral nervous system morphology

Organism: Homo sapiens
Source: Harmonizome dataset HPO Gene-Disease Associations
Set type: phenotype
Association: gene-phenotype associations by mapping disease genes to disease phenotypes
Measurement: association by data aggregation

Genes (504):
AAAS, AARS1, ABCA1, ABCC8, ABCD1, ABHD12, ACADS, ACO2, ACTA1, ADA2, AFG3L2, AGPAT2, AGRN, AGXT, AIFM1, AIP, ALAD, ALS2, AMACR, AMER1, AMN, ANK1, ANKH, ANO5, ANOS1,
AP1S1, APOA1, APP, APTX, AR, ARHGEF10, ARSA, ARSL, ASAH1, ASXL1, ATL1, ATL3, ATP13A2, ATP5F1E, ATP7A, ATP7B, ATXN1, ATXN10, ATXN2, ATXN3, ATXN8, ATXN8OS, BAG3, BIN1, BMS1,
BRAF, BRCA2, BRIP1, BSCL2, C19orf12, C4A, C9orf72, CA2, CACNA1A, CALR, CAPN3, CASR, CAV1, CBLIF, CCT5, CEP126, CEP290, CHAT, CHD7, CHKB, CHRNA1, CHRNB1, CHRND, CHRNE, CISD2,
CLCF1, CLCN7, CLPP, COASY, COCH, COL6A1, COL6A2, COL6A3, COLQ, COMP, CPLANE1, CPOX, CRLF1, CTDP1, CTLA4, CTNS, CTSC, CUBN, CYP27A1, CYP7B1, DARS2, DCAF8, DCTN1, DDHD1, DES,
DGUOK, DHH, DMPK, DNA2, DNAI1, DNASE1L3, DNM2, DNMT1, DOK7, DPM2, DUSP6, DYNC1H1, EDNRB, EGR2, ELOVL5, ELP1, ERCC1, ERCC2, ERCC3, ERCC4, ERCC5, ERCC6, ERCC8, ESCO2, EXT1,
EXT2, EYA1, FAH, FANCA, FANCB, FANCC, FANCD2, FANCE, FANCF, FANCG, FANCI, FANCL, FANCM, FBN1, FEZF1, FGD4, FGF14, FGF17, FGF3, FGF8, FGFR1, FIG4, FKRP, FLII, FLNC,
FLRT3, FLVCR1, FMR1, FOS, FUCA1, FXN, GALC, GAN, GARS1, GBA2, GBE1, GCDH, GCK, GCLC, GDAP1, GDF3, GDF6, GFPT1, GJA1, GJB1, GJC2, GLA, GMPPA, GMPPB, GNA11,
GNAQ, GNB4, GNRH1, GPI, GSN, H19, HADHA, HADHB, HARS2, HBB, HDAC4, HDAC8, HESX1, HINT1, HK1, HLA-B, HLA-DPB1, HMBS, HOXB1, HPGD, HRAS, HS6ST1, HSD17B4, HSD3B7, HSPB1,
HSPB3, HSPB8, HSPD1, HYCC1, IDH1, IDH2, IDUA, IGF2, IGHMBP2, IL10, IL12RB2, IL17RD, IL23R, INF2, INS, INSR, JAK2, KARS1, KCNJ1, KCNJ10, KCNJ11, KCNQ1OT1, KCNQ2, KCNQ3, KIF1A,
KIF1B, KIF5A, KISS1, KISS1R, KIT, KRAS, KRT14, KRT5, LARGE1, LARS2, LDB3, LIFR, LITAF, LMNA, LMNB1, LRP4, LRP5, LRPPRC, LRRK2, LRSAM1, LYST, MANBA, MAT1A, MATR3, MED25,
MEFV, MEGF10, MEOX1, MFN2, MGME1, MLH1, MOCS1, MOCS2, MPC1, MPL, MPV17, MPZ, MSH2, MSH6, MT-CO1, MT-CO2, MT-CO3, MT-ND1, MT-ND4, MT-ND5, MT-ND6, MT-TF, MT-TH, MT-TL1, MT-TQ,
MT-TS1, MT-TS2, MT-TW, MTHFR, MTM1, MTMR2, MTRFR, MTRR, MTTP, MUSK, MYD88, MYH7, MYOT, NAGA, NALCN, NDN, NDRG1, NEB, NEFL, NEU1, NF1, NF2, NGF, NGLY1, NIPA1,
NIPBL, NLRP3, NOD2, NOTCH2, NOTCH3, NRAS, NSDHL, NSMF, NTRK1, OPA1, OSMR, OTX2, PABPN1, PALB2, PDE4D, PDGFRA, PDSS1, PDYN, PEX1, PEX10, PEX11B, PEX12, PEX13, PEX14, PEX16,
PEX19, PEX2, PEX26, PEX3, PEX5, PEX6, PEX7, PGM3, PHF6, PHYH, PLA2G6, PLEC, PLEKHG5, PMM2, PMP22, PMS2, POLG, POLG2, POLR3A, POMT1, POMT2, PPOX, PPP2R2B, PRICKLE1, PRICKLE2,
PRKAR1A, PRKCG, PROK2, PROKR2, PRPS1, PRRT2, PRRX1, PRTN3, PRX, PSAP, PTCH1, PTDSS1, PTPN11, PTPN22, RAB18, RAB3GAP1, RAB3GAP2, RAB7A, RAD21, RAD51C, RAI1, RAPSN, REEP1, RET, RETREG1,
RMND1, RNF170, RPIA, RTN2, RYR1, SACS, SALL1, SALL4, SAR1B, SBF1, SBF2, SCN11A, SCN2A, SCN4A, SCN9A, SCP2, SDHAF2, SDHB, SDHC, SDHD, SELENON, SEMA3A, SEMA3E, SEPTIN9, SERPING1,
SERPINI1, SETX, SH2B3, SH3TC2, SHANK3, SHH, SIGMAR1, SIL1, SIX1, SIX5, SLC12A1, SLC12A3, SLC12A6, SLC25A15, SLC25A19, SLC25A4, SLC29A3, SLC2A1, SLC30A10, SLC39A4, SLC46A1, SLC52A2, SLC52A3, SLC6A8, SLCO2A1,
SLX4, SMARCB1, SMC1A, SMC3, SMCHD1, SMN1, SNAP29, SNRPN, SNX10, SOD1, SOST, SOX10, SOX2, SOX3, SOX9, SPAST, SPEG, SPG11, SPG21, SPG7, SPRED1, SPRY4, SPTBN2, SPTLC1, SPTLC2,
SQSTM1, STAC3, STAT4, STS, SUCLA2, SUMF1, TAC3, TACR3, TAFAZZIN, TBC1D20, TBP, TCIRG1, TDP1, TET2, TFG, TGFB1, THPO, TK2, TLR4, TNFRSF11A, TNFRSF1A, TNFSF11, TNXB, TP53, TPI1,
TPM2, TPM3, TPP1, TREM2, TRIM2, TRIM32, TRPV4, TTN, TTPA, TTR, TUBB3, TWNK, TYMP, TYROBP, UBA1, VCP, VHL, VPS13A, VRK1, WAS, WASHC5, WDR11, WFS1, WIPF1, WNK1,
WNT3, YARS1, ZC4H2, ZFYVE26

Link: http://compbio.charite.de/hpoweb/showterm?id=HP:0000759
